regulation of calcium ion transport (GO:0051924)
Rattus norvegicus, miEAA, GO Annotations indirect mature

microRNAs (9):
rno-miR-16-5p, rno-miR-1-3p, rno-miR-206-3p, rno-miR-15b-5p, rno-miR-133a-5p, rno-miR-141-3p, rno-miR-34a-5p, rno-miR-30e-5p, rno-miR-320-3p
